Organism: Homo sapiens
Source: Harmonizome dataset HMDB Metabolites of Enzymes
Set type: metabolite
Association: protein-metabolite associations by manual literature curation
Measurement: association by literature curation

Genes (34):
APOA1, APOA4, APOA5, APOB, APOC3, APOE, CD36, CEL, CES1, CETP, CPT1A, CPT1B, CPT2, DGAT1, DGAT2, LIPA, LIPC, LIPE, LIPF, LIPG, LPL, MGLL, MOGAT1, MOGAT2, MOGAT3,
MTTP, P4HB, PLB1, PNLIP, PNLIPRP1, PNLIPRP2, PNPLA3, PNPLA4, SLC27A1

Gene set: TG(22:2(13Z,16Z)/18:4(6Z,9Z,12Z,15Z)/22:4(7Z,10Z,13Z,16Z))
Link: http://www.hmdb.ca/metabolites/HMDB54582
